# MAFK (MAF bZIP transcription factor K)

Organism: Homo sapiens
Source: ChEA3 tissue library, hematopoietic
Content: genes co-expressed with the factor in samples of this tissue

Co-expressed genes (300):
ANAPC2, FZR1, LEMD2, HNRNPL, SBF1, MAPK8IP3, ARHGEF2, TMEM259, H1-10, ARHGAP4, CIC, FBRS, INTS1, LENG8, GRK2, ZNF316, CHPF2, RP11-958N24.1, CLCN7, MEF2D, CSNK1G2, NOP53, CICP14, UBALD1, TNK2,
DCAF15, SUN2, MYO15B, REXO1, RASGRP2, SF1, RELT, PLEKHM2, LIMD2, KLF13, KLF16, JUND, KDM5C, LRCH4, ZNF598, PKD1P1, GRAMD4, ARHGAP45, PNPLA2, SRRM2, CLASRP, GNA15, SNRNP70, PIM3, ABHD17A,
FAM53B, NEURL4, NUMA1, TLE5, INPPL1, FMNL1, TP53I13, HDAC10, RP11-1212A22.1, PPAN-P2RY11, LTB4R2, BAHCC1, BRD2, ERF, PARP10, PFKL, USF2, ACAP3, CSNK1D, PPP1R9B, ARHGEF1, PPP6R1, MTA1, AKT1, ARHGEF18,
DGKZ, SBNO2, TELO2, KMT2D, DDX54, PBXIP1, ELF4, RALY, OGFR, MYH9, JUNB, ATP2A3, FBRSL1, PRR12, CYTH1, NDOR1, MIDN, ATXN7L3, MYO18A, TNRC18, MAP7D1, ZDHHC8, WASH5P, PKN1, EWSR1,
FOSL2, LMF2, CAPN15, MAZ, RAB35, GRIFIN, ATXN2L, SPPL2B, FURIN, MIB2, ACTR1B, U2AF2, ARHGAP33, RAPGEF1, RNF166, PPP1R12C, HNRNPUL1, TRAF4, RASAL3, EIF4H, CCDC188, PBX2, CSRNP1, TSC22D4, TUBGCP6,
PIEZO1, RALGDS, SF3A2, PREX1, NCOR2, ACIN1, PHRF1, DPP7, AKAP17A, TTC7A, KCNAB2, CTC-281F24.5, PCNX3, PLXND1, PRRC2A, ARHGDIA, ZNF865, TBC1D9B, SART1, ARFGAP1, ARL8A, ZMIZ2, MBOAT7, SELENOO, EEF2,
DDX39B, FBXL19, DLST, CBX4, MXD4, RP4-816N1.8, RPL26, ACADVL, MCL1, ZNF768, PER1, RP11-488L18.4, USP19, ZBTB22, MAPKAPK2, ILF3, KDM2A, SEPTIN9, MAF1, PLXNB2, WDR81, LINGO3, RAB5C, CEP131, CSK,
RAI1, SCAF1, FLNA, SPATA2L, MYO9B, ETS2, BTG2, SH3BP5L, MEGF6, MKNK2, CHD3, GRK6, MGAT4B, RPS24, SLC75A1, CDKN1B, CYBA, PPP1R15A, MARK2, PRR7, VIM, RIN3, KIFC2, AP5Z1, AC093162.5,
GMIP, MTCH1, MARCKSL1P1, ZNF787, INO80E, ABHD16B, PPP6R2, NOTCH1, SPI1, SIPA1, NOP9, LSM14B, REPIN1, AC000078.5, TEPSIN, NRROS, KHNYN, TPT1, USP20, NPEPL1, KMT2B, HIP1R, IER2, CHMP4B, RHOT2,
NELFB, DNM2, MYO1G, APH1A, SYVN1, ISY1-RAB43, NBEAL2, MTA2, DOT1L, ZNF219, ATXN1L, SPNS2, SENP3, MLLT6, YKT6, EHBP1L1, PPP1R18, GPSM1, ULK1, HSF1, KLF2, RELA, TTYH3, CRAMP1, MACROH2A1,
HLA-B, BRD1, MAFG, SH2B1, RPL23AP42, POLR2A, PTPN23, UBTF, PWWP2B, BRPF1, MBD6, TRABD, AMN, MID1IP1, SDF4, FLII, HNRNPA0, FSCN2, PCSK4, ZC3H12A, OSBPL5, RHOQ, BCR, DGKD, CCDC88B,
DNAJB2, SMARCD1, ZNF777, DDX17, RHPN1, FPGS, BAG6, PTGER4, EFHD2, PTBP1, ARRDC1, SCYL1, MAN2B1, ITPRID2, CIRBP, DENND3, ZNF628, DOCK2, SLC26A1, AC067940.1, WDTC1, TRAF7, TRAPPC14, XBP1, LAMP1
